Gene list: Symptoms of the muscles
Species: Homo sapiens
Database: Enrichr library PheWeb 2019
Set type: genes mapped to variants associated with a trait
Resource: http://pheweb.sph.umich.edu/

Genes (40):
AC096644.1, AHCTF1, AIF1, ANXA2, ATG10, ATP6V1G2-DDX39B, C17orf67, CACNA1S, CCDC85C, CCNK, DDX39B, DIAPH3, DNAH11, H2BC13, H2BC17, LTA, LTB, MAD2L1, MARK1, NCR3, NFKBIL1, NR5A2, NRP1, OR2B2, OR2B6,
PHACTR3, POM121L12, RGS3, SSBP2, STK32A, SYPL1, TAFA5, TCP10L3, TDRP, TNF, TTC39B, UBE2U, ZKSCAN8, ZNF165, ZSCAN9
